# NONMMUG018392

Organism: Mus musculus
Source: miEAA, NPInter mature

microRNAs (2):
mmu-miR-412-5p mmu-miR-682
